Organism: Homo sapiens
Source: GeneSigDB
Tissue: Leukemia
Study organism: Human
Platform: affy_Hu6800
Source paper: PMID 17313671, SuppTable1d1

Genes (19):
SIPA1, DGKA, FASTKD4, DNPH1, CCND2, CDK10, ARHGAP1, MCM2, CDC16, PLK3, SRSF7, ATR, IFI16, CCNE1, CSNK2B, IMPDH1, MCM5, E2F5, NEK2

Signature: Leukemia_Li07_19genes
Supplementary Table1d Genes over-expressed in the highest PKC-? expressing (quartile 4) DLBCL patients: Cell proliferation/cell-cycle control
